Transcription factor: ZNF71 (zinc finger protein 71)
Species: Homo sapiens
Database: ChEA3 tissue library, retina
Content: genes co-expressed with the factor in samples of this tissue

Co-expressed genes (300):
AP000563.2, BCOR, NOL4L, SIN3A, VMA12, TRAPPC2, BPTF, TPBGL, MAST1, ZNF616, ZNF772, SLITRK2, AFF2, LINGO1, MYT1, CHRNA4, TTYH1, DRD2, PCBP3, GABRA3, ENDOV, CACNG5, NTSR1, TMEM138, GNG13,
TMEM108, CACNG3, RTN2, SETBP1, ZNF385A, RUNX1T1, ZSCAN1, AANAT, CCDC136, FAM193A, MT1F, BSN, BICRAL, TNRC6C, GABRB3, DUSP8, RP11-624J6.2, ABCG4, RTN4RL1, ANKRD53, DNAJC18, RAB11FIP4, HPCA, STXBP1, SLC8A2,
TLCD3B, ARID3B, CABLES2, FAM120B, MAPK8IP2, CNRIP1, ONECUT1, RBM23, EP300, KAT7, GNAO1, RUNDC3A, YLPM1, SPECC1L-ADORA2A, SLC17A7, SMIM7, ATP6V0A1, CNTFR, RTBDN, APOO, SP2, PRRT1, CDK5R2, C1QL2, TNRC6B,
RNF157, NAT16, VIP, VAMP2, DRD4, ARID1A, HIPK2, PCSK2, SHANK1, RAB3A, SLC32A1, IQCN, PDE9A, SGIP1, ST8SIA3, TTLL5, PPP1R16B, ATCAY, RTP5, KCNJ10, OR13J1, MT1G, UNC13A, CYMP, ARHGAP32,
DTX1, PHF12, PROX1, U2AF1L4, CCM2L, PHLPP1, PPM1E, AGAP1, CABP1, LCMT2, PHF21B, SEPTIN6, CLIP3, SMIM45, RETREG3, MGAT3, B3GAT1, ZDHHC8BP, KCNAB3, NGRN, CECR2, MDC1, DEPDC5, HUNK, SPINK4,
AP000344.4, ZFR2, ZIM2, R3HDM2, FEV, HYDIN2, TRAJ49, CALY, MEGF11, PPFIA3, PCDH11X, RGS7, CORO2B, RBFOX3, MEIS3, NCOA6, RASGRF1, SAXO5, SYT3, PCLO, ZNF423, CNTNAP2, KLC1, ATP9A, CPNE6,
ITSN1, MT1H, ZNF254, NCOR1, ESRRB, ZNF467, LRRC37A3, NEXMIF, C19orf81, MLLT6, SRRM3, MTATP6P1, FAM161B, SPECC1L, PCDHGC4, PRPSAP1, GNAZ, ZNF844, GRIA3, LAMP5, ATP1B2, SNAP91, HELZ, TRAC, RP11-753E22.3,
ZNF835, HCN1, ESPN, ZNF549, ZSCAN18, RNF111, PAK3, CTBP2, MAP4K1, TMEM59L, LIN7B, NCOA1, RP11-96L14.7, NRXN2, SIK3, KAT6A, CHD6, IGLON5, LBHD1, CAMTA1, ANK3, SLC6A1, PCSK1N, RP1-161N10.1, WIPF3,
SYNJ1, MAPRE2, TAFA3, CDR1, ZNF135, SPPL2C, CKB, LMLN, RDH8, TSPAN7, NLGN3, CACNG2, RPH3A, MARCHF3, TCEAL5, NECAP1, RERE, RP11-169I9.2, CPLX3, LASP1NB, SLC39A2, DHPS, PTPRA, BCAS3, SRCAP,
ABAT, SYN1, USF3, CX3CL1, SMIM24, SLC8A3, ASB8, TOB2, EIF4ENIF1, MADD, AMPH, SCAND2P, ARHGEF9, VSTM2A, PTCH1, GRM1, CNTNAP5, SNCB, SSBP3, GNG3, RAB4B, HIRIP3, PAK5, NUP214, EYA1,
NGB, NRTN, ATP1A3, DSCAML1, GLRA2, RAB3C, CIPC, ROGDI, SLC24A2, NR1D1, ARL3, PDZD4, REEP6, RP11-34H11.6, ANKRD33, PRDM2, ACKR1, EIF4E1B, MYL4, LHFPL4, C2CD2, LLNLF-173C4.2, HECW1, FEZF1, RSPH1,
BBS4, BRSK1, IQSEC1, TERF2, GABARAPL2, ASPDH, SLC17A8, YPEL3, ANKS1A, PWWP2A, AUTS2, ATP5PF, FABP6, SV2A, MAP6, KCNQ2, SEPTIN4, KIF3C, IDI2, MAPK4, HERPUD2, CASZ1, ANGEL1, ADARB1, EVL
